NECTIN3 (Homo sapiens): relations recorded in MSigDB transcription factor motif sets

NECTIN3 has its expression controlled by ALX1; FOXJ2; GFI1; REPIN1; TRAF4.